# proteasome assembly

Organism: Homo sapiens
Source: Harmonizome dataset GO Biological Process Annotations 2015
Set type: biological process

The aggregation, arrangement and bonding together of a mature, active proteasome complex. (Gene Ontology, GO_0043248)

Genes (9):
ADRM1, DTHD1, POMP, PSMD10, PSMD11, PSMD5, PSMD9, PSMG1, PSMG2

Link: http://amigo.geneontology.org/amigo/term/GO:0043248
